Organism: Caenorhabditis elegans
Source: WormEnrichr library Phenotypes WormBase 2018
Set type: genes associated with a phenotype

Genes (13):
- tra-3 (Calpain-5)
- sdc-1 (C2H2-type domain-containing protein;Zinc finger protein sdc-1)
- sdc-2 (Sex determination and dosage compensation protein sdc-2)
- her-1 (Protein her-1)
- tra-4 (Zinc finger protein tra-4)
- tra-1 (Sex-determining transformer protein 1)
- sdc-3 (Zinc finger protein sdc-3)
- sex-1 (Steroid hormone receptor family member cnr14)
- nasp-2 (Tetratricopeptide SHNi-TPR domain-containing protein)
- nasp-1 (Protein NASP homolog 1)
- tra-2 (Sex-determining transformer protein 2)
- sor-1 (Sop-2-related protein 1)
- egl-50

Gene list: transformer WBPhenotype:0001277
